TENT5B (Homo sapiens): relations recorded in curated interaction databases

TENT5B interacts with ACY1 (IntAct/BioGRID) [PMID 32296183]; AKAP8L (IntAct/BioGRID) [PMID 32296183]; AKAP9 (IntAct/BioGRID) [PMID 32296183]; ATN1 (IntAct) [PMID 32814053]; ATXN1 (IntAct/BioGRID/HPRD) [PMID 16713569, 23275563, 32296183, 32814053]; BCCIP (BioGRID) [PMID 33961781]; BHLHE40 (IntAct/BioGRID) [PMID 32296183]; C10orf55 (IntAct/BioGRID) [PMID 32296183]; C3orf36 (IntAct/BioGRID) [PMID 32296183]; CASP6 (IntAct) [PMID 32814053]; CERCAM (IntAct/BioGRID) [PMID 32296183]; CHAT (IntAct) [PMID 32814053]; CIMIP2B (IntAct/BioGRID) [PMID 32296183]; COA7 (BioGRID) [PMID 33961781]; CRYAA (IntAct) [PMID 32814053]; CYSRT1 (IntAct/BioGRID) [PMID 32296183]; DAZAP2 (IntAct/BioGRID) [PMID 19060904, 32296183]; ENKD1 (IntAct/BioGRID) [PMID 32296183]; FAM168B (IntAct/BioGRID) [PMID 32296183]; FGFR3 (IntAct) [PMID 32814053]; FNDC3A (BioGRID) [PMID 32963011]; FOS (IntAct/BioGRID) [PMID 32296183]; FOSB (IntAct/BioGRID) [PMID 32296183]; FOXI1 (IntAct/BioGRID) [PMID 32296183]; GSN (IntAct) [PMID 32814053].
TENT5B interacts with HIP1 (IntAct) [PMID 32814053]; HIVEP1 (BioGRID) [PMID 32296183]; HMGXB4 (IntAct/BioGRID) [PMID 32296183]; HNRNPF (IntAct/BioGRID) [PMID 32296183]; HSPB1 (IntAct) [PMID 32814053]; HTT (IntAct) [PMID 32814053]; KIF1B (IntAct) [PMID 32814053]; KIF20A (BioGRID) [PMID 31586073]; KLHL38 (IntAct/BioGRID) [PMID 32296183]; KLK6 (IntAct) [PMID 32814053]; KRT34 (IntAct/BioGRID) [PMID 32296183]; KRTAP19-6 (IntAct/BioGRID) [PMID 32296183]; KRTAP6-1 (IntAct/BioGRID) [PMID 32296183]; KRTAP6-2 (IntAct/BioGRID) [PMID 32296183]; MGAT5B (BioGRID) [PMID 32296183]; MKRN3 (IntAct/BioGRID) [PMID 32296183]; NAF1 (IntAct/BioGRID) [PMID 32296183]; NDUFA2 (BioGRID) [PMID 33961781]; NICN1 (IntAct/BioGRID) [PMID 32296183]; NR1D2 (IntAct/BioGRID) [PMID 32296183]; OTX2 (IntAct/BioGRID) [PMID 32296183]; PAAF1 (BioGRID) [PMID 33961781]; PLK4 (IntAct/BioGRID) [PMID 32296183]; POU2AF1 (IntAct/BioGRID) [PMID 32296183]; POU6F2 (IntAct/BioGRID) [PMID 32296183].
TENT5B interacts with PROP1 (IntAct/BioGRID) [PMID 32296183]; PRPS1 (IntAct) [PMID 32814053]; PSMB8 (IntAct/BioGRID) [PMID 32296183]; PSMF1 (IntAct/BioGRID) [PMID 32296183]; RAN (IntAct) [PMID 32814053]; RBPMS2 (IntAct/BioGRID) [PMID 32296183]; RFX6 (IntAct/BioGRID) [PMID 32296183]; RHOXF2 (IntAct/BioGRID/HPRD) [PMID 16189514, 32296183]; RIMBP3 (IntAct) [PMID 32296183]; RIMBP3C (BioGRID) [PMID 32296183]; RNF11 (IntAct) [PMID 32814053]; RUSC1 (IntAct/BioGRID) [PMID 32296183]; SH2D2A (IntAct/BioGRID) [PMID 25814554]; SLC15A2 (IntAct/BioGRID) [PMID 32296183]; SLC27A4 (IntAct/BioGRID) [PMID 32296183]; SMAP2 (IntAct/BioGRID) [PMID 32296183]; SOHLH1 (IntAct/BioGRID) [PMID 32296183]; SOX5 (IntAct/BioGRID) [PMID 25416956]; SPAG8 (IntAct/BioGRID) [PMID 32296183]; TBX6 (IntAct/BioGRID) [PMID 32296183]; TENT5A (BioGRID) [PMID 32296183]; TLE5 (IntAct/BioGRID) [PMID 32296183]; TNS2 (IntAct/BioGRID) [PMID 32296183]; TRIP13 (IntAct/BioGRID) [PMID 32296183]; UBAP2 (IntAct/BioGRID) [PMID 32296183].
TENT5B interacts with UBQLN2 (IntAct/BioGRID) [PMID 32296183]; USP54 (IntAct/BioGRID) [PMID 32296183]; WFS1 (IntAct) [PMID 32814053]; YPEL3 (BioGRID) [PMID 32296183]; ZBTB2 (IntAct/BioGRID) [PMID 32296183]; ZC3H10 (IntAct/BioGRID) [PMID 32296183]; ZNF503 (IntAct/BioGRID) [PMID 32296183]; ZNF620 (IntAct/BioGRID) [PMID 32296183]; ZNF688 (IntAct/BioGRID) [PMID 32296183]; ZNF785 (BioGRID) [PMID 32296183].